Organism: Homo sapiens
Source: Harmonizome dataset HMDB Metabolites of Enzymes
Set type: metabolite
Association: protein-metabolite associations by manual literature curation
Measurement: association by literature curation

Genes (34):
APOA1, APOA4, APOA5, APOB, APOC3, APOE, CD36, CEL, CES1, CETP, CPT1A, CPT1B, CPT2, DGAT1, DGAT2, LIPA, LIPC, LIPE, LIPF, LIPG, LPL, MGLL, MOGAT1, MOGAT2, MOGAT3,
MTTP, P4HB, PLB1, PNLIP, PNLIPRP1, PNLIPRP2, PNPLA3, PNPLA4, SLC27A1

Gene list: TG(18:2(9Z,12Z)/20:5(5Z,8Z,11Z,14Z,17Z)/22:4(7Z,10Z,13Z,16Z))
Link: http://www.hmdb.ca/metabolites/HMDB52792
